Organism: Homo sapiens
Source: Orphanet rare diseases and associated genes

Associated genes (1):
- FGFR2 (fibroblast growth factor receptor 2): disease-causing germline mutation(s), PMID:22387015

Disease: FGFR2-related bent bone dysplasia
FGFR2-related bent bone dysplasia is a rare, genetic, lethal, primary bone dysplasia characterized by dysmorphic craniofacial features (low-set, posteriorly rotated ears, hypertelorism, megalophtalmos, flattened and hypoplastic midface, micrognathia), hypomineralization of the calvarium, craniosynostosis, hypoplastic clavicles and pubis, and bent long bones (particularly involving the femora), caused by germline mutations in the FGFR2 gene. Prematurely erupted fetal teeth, osteopenia, hirsutism, clitoromegaly, gingival hyperplasia, and hepatosplenomegaly with extramedullary hematopoiesis may also be associated.
Identifier: ORPHA:313855
Parent terms: is a Syndromic craniosynostosis; is a Campomelic dysplasia and related disorders
